# GO0060037 pharyngeal system development

Organism: Mus musculus
Source: miEAA, miRWalk GO mature

microRNAs (16):
- mmu-miR-23b-3p
- mmu-miR-758-3p
- mmu-miR-9-5p
- mmu-miR-15a-5p
- mmu-miR-181a-5p
- mmu-let-7b-5p
- mmu-miR-7b-5p
- mmu-miR-301b-3p
- mmu-miR-190a-5p
- mmu-miR-340-5p
- mmu-miR-24-3p
- mmu-miR-541-5p
- mmu-miR-182-5p
- mmu-miR-297a-5p
- mmu-miR-425-5p
- mmu-miR-122-5p
